# regulation of complement activation, classical pathway

Organism: Mus musculus
Source: Gene Ontology annotations
Aspect: biological process
Evidence codes: IMP mutant phenotype

Any process that modulates the frequency, rate or extent of the classical pathway of complement activation.

Genes annotated directly (1):
- Cd55 (CD55 molecule, decay accelerating factor for complement): acts upstream of or within, IMP PMID:9892684

Further genes annotated to more specific terms (7):
- C4bp (complement component 4 binding protein)
- Cd46 (CD46 antigen, complement regulatory protein)
- Cr1l (complement C3b/C4b receptor 1 like)
- Cr2 (complement receptor 2)
- Susd4 (sushi domain containing 4)
- Trem2 (triggering receptor expressed on myeloid cells 2)
- Zp3r (zona pellucida 3 receptor)

Identifier: GO:0030450
Synonyms: regulation of complement cascade, classical pathway
Parent terms: is a regulation of humoral immune response mediated by circulating immunoglobulin; is a regulation of complement activation
Regulates: regulates complement activation, classical pathway
Child terms with annotated genes: negative regulation of complement activation, classical pathway (6); positive regulation of complement activation, classical pathway (1)
